# adenosquamous gallbladder carcinoma

Organism: Danio rerio
Source: Alliance of Genome Resources disease annotations
Evidence codes: IEA electronic annotation

A gallbladder carcinoma that derives from squamous cells and gland-like cells.

Associated genes (3):
- ddr2b (discoidin domain receptor tyrosine kinase 2b): implicated via orthology, IEA based on DDR2 (Hsa)
- ifitm1 (interferon induced transmembrane protein 1): implicated via orthology, IEA based on IFITM1 (Hsa)
- ddr2a (discoidin domain receptor tyrosine kinase 2a): implicated via orthology, IEA based on DDR2 (Hsa)

Identifier: DOID:5627
Synonyms: adenosquamous carcinoma of gallbladder; adenosquamous carcinoma of the gallbladder
Parent terms: is a adenosquamous carcinoma; is a gallbladder carcinoma
